Relations of Homo sapiens MAP7 in MSigDB transcription factor motif sets, through Pathway Commons

MAP7 has its expression controlled by ARNT; FOXO4; LMO2; MAX; MYC; MYCN; MYOD1; SP1; TAL1; TCF3; TCF4; ZEB1.